Organism: Sus scrofa
Source: Gene Ontology annotations
Aspect: biological process
Evidence codes: IEA electronic annotation; ISS sequence or structural similarity

Genes annotated directly (1):
- ADRB2 (adrenoceptor beta 2): involved in, IEA; ISS

Genes annotated directly: involved in, IEA (8):
- ATP5IF1 (ATP synthase inhibitory factor subunit 1)
- GPR35 (G protein-coupled receptor 35)
- HAND2 (heart and neural crest derivatives expressed 2)
- GATA4 (GATA binding protein 4)
- NKX2-5 (NK2 homeobox 5)
- PPP1R10 (protein phosphatase 1 regulatory subunit 10)
- NUPR1 (nuclear protein 1, transcriptional regulator)
- MDK (midkine)

GO term: negative regulation of cardiac muscle cell apoptotic process
Any process that decreases the rate or extent of cardiac cell apoptotic process, a form of programmed cell death induced by external or internal signals that trigger the activity of proteolytic caspases whose actions dismantle a cardiac muscle cell and result in its death.
Identifier: GO:0010667
Synonyms: down regulation of cardiac muscle cell apoptosis; down-regulation of cardiac muscle cell apoptosis; downregulation of cardiac muscle cell apoptosis
Parent terms: is a negative regulation of striated muscle cell apoptotic process; is a regulation of cardiac muscle cell apoptotic process
Regulates: negatively regulates cardiac muscle cell apoptotic process
